# PMC9528698-NIHMS1835045-supplement-Supp Table 41.Xlsx-Control TTN-Gene TTN

Organism: Homo sapiens
Source: Enrichr library Rummagene kinases
Set type: gene sets mined from supplementary tables of open-access papers
Resource: https://rummagene.com/

Genes (352):
ABLIM3, ACTB, ADA, ADAM12, ADAM9, ADCY4, ADH1A, ADH1B, ADH1C, AKR1A1, ANKDD1A, ANKRD13D, ANLN, AP5Z1, APOBR, ARHGAP11A, ARHGAP4, ARHGAP9, ARHGDIA, ASGR1, ASPM, ATF5, ATP6V1F, AURKB, BASP1,
BAX, BRCA2, BRIP1, BUB1, BUB1B, C1R, C7, CACNA2D3, CAMK1, CARD19, CCDC200, CCL2, CCNE2, CCNF, CCR1, CD14, CD300E, CD37, CD38, CD55, CDC25C, CDC7, CDCA2, CDCA7, CDCA8,
CEACAM1, CEACAM5, CEACAM6, CEACAM7, CENPF, CENPI, CENPK, CENPO, CENPX, CEP164, CEP55, CEP78, CHAF1A, CHEK1, CHST15, CIP2A, CIT, CKAP2L, CLEC4G, CLEC7A, CLIC1, CLSPN, CLTA, COL6A1, COL6A3,
COMMD4, CORO1A, CR1, CR1L, CTSA, CTSB, CTSL, CTSV, CUX2, CXCL1, CXCL10, CXCL2, CXCL3, DDX39A, DENND1C, DEPDC1B, DIAPH3, DLGAP1, DMXL2, DNAH14, DNMT1, DOCK10, DTL, DYSF, ECT2,
EDNRB, EHD1, EIF4G3, EIPR1, EMC10, ENO1, ENTPD1, ESCO2, ESPL1, EXO1, EXT1, EZH2, FABP4, FANCA, FANCD2, FANCI, FCER1G, FCGBP, FCGR3A, FCGR3B, FERMT3, FIGNL1, FLNA, FPR1, FRMD5,
FSCN1, FSIP1, FUOM, GALE, GALM, GALNT6, GEN1, GIMAP6, GIMAP7, GLA, GLIPR2, GNA14, GNE, GPD2, GPR156, GPR84, GPRC5C, GPRIN3, GRIK1, GTSE1, GUSB, H2BC5, HAGHL, HAVCR2, HELLS,
HIF1A, HIVEP3, HK3, HMMR, HNRNPLL, HPSE, ID2, IKBKE, IKZF3, IL10, IL12RB1, IL21R, IQGAP3, ITGA7, ITGAM, JPT1, KCNN4, KIF11, KIF14, KIF15, KIF18B, KIF23, KIF2C, KIF4A, KIF4B,
KIFC1, KIFC3, KITLG, KNL1, LILRA5, LMTK1, LONRF3, LRP1, LRP8, LST1, M6PR, MAPK13, MARCO, MCM8, MELK, METRNL, MGP, MGST1, MILR1, MIS18A, MKI67, MKRN3, MND1, MNS1, MPDU1,
MPP1, MYBL1, MYBL2, MYH6, MYL6, MYO1G, NCAPG, NCAPG2, NCF4, NDC80, NEIL3, NLRC5, NUF2, NUSAP1, OPA3, ORC1, ORC6, OSCAR, OSM, PAQR3, PARP2, PARPBP, PCED1B, PCNX1, PDE1B,
PDGFRB, PDIA4, PFN1, PHEX, PIGU, PIM1, PIM3, PKD1L3, PKM, PLA2G2A, PLAU, PLBD2, PLK4, PLOD1, PLP2, PNKP, PNP, POLQ, PRB1, PRB2, PRB3, PRB4, PRH1, PRH2, PRKCA,
PRR11, PSG1, PSG3, PSG4, PSG6, PSG7, PSG8, PSG9, PSMC3, PSMC4, PSMD14, PTGIR, PTPN22, PTRH2, RAB3IL1, RAD23A, RAD51AP1, RAD54L, RASGRP3, RASSF2, RBBP8, RBL1, RELT, RFC4, RGMA,
RHBDD3, RHOU, RMI1, RPL13A, RRM2, RUBCNL, S100A4, S100A8, S100A9, SAMSN1, SCARF1, SCIMP, SEMA4B, SERPINB1, SFXN1, SGCZ, SH3BGRL3, SH3RF3, SHCBP1, SKA3, SLC12A7, SLC16A1, SLC2A14, SLC2A3, SLC31A1,
SLC38A12, SLC38A7, SLC39A8, SLC3A2, SLC68A1, SLFN11, SLFN13, SMPDL3A, SPACA6, SPC25, SPTBN5, ST18, STAC3, STIL, STING1, STK32B, SUSD1, TACC3, TBX20, TCF19, TCIRG1, TGFBI, THBS1, TIMELESS, TIMP1,
TK1, TLNRD1, TMC6, TMC8, TMEM106A, TMEM26, TMEM87B, TNF, TOP2A, TP53TG5, TPX2, TRAPPC13, TRIM37, TROAP, TRPV4, TUBB, TUBB2A, TWF1, UHRF1, VAV1, VPS9D1, VWCE, WAS, WDHD1, WDR76,
WIPI1, ZWINT

Study: PMC9528698
